Organism: Mus musculus
Source: Gene Ontology annotations
Aspect: molecular function
Evidence codes: IBA biological aspect of ancestor; IDA direct assay; IEA electronic annotation; ISO sequence orthology; ISS sequence or structural similarity

Genes annotated directly (5):
- Adprm: enables, ISS; IBA; ISO; IEA
- Nudt6 (nudix hydrolase 6): enables, IBA
- Nudt9 (nudix hydrolase 9): enables, IDA PMID:11825615; IEA; ISS; IBA; 1 more
- Nudt14 (nudix hydrolase 14): enables, IDA PMID:19896456; IEA; ISO
- Nudt5 (nudix hydrolase 5): enables, IEA; ISS; IBA; ISO

Shown not to apply (1):
- Trpm2 (transient receptor potential cation channel, subfamily M, member 2): enables, ISS

GO term: ADP-ribose diphosphatase activity
Catalysis of the reaction: ADP-ribose + H2O = AMP + D-ribose 5-phosphate.
Identifier: GO:0047631
Synonyms: adenosine diphosphoribose pyrophosphatase activity; ADPR-PPase activity
Parent terms: is a pyrophosphatase activity
